Organism: Sus scrofa
Source: Gene Ontology annotations
Aspect: molecular function
Evidence codes: IBA biological aspect of ancestor; IEA electronic annotation; ISS sequence or structural similarity

Genes annotated directly (4):
- AQP1 (aquaporin 1): enables, IBA; IEA; ISS
- RHAG (Rh associated glycoprotein): enables, IEA
- RHBG (Rh family B glycoprotein): enables, ISS; IEA
- RHCG (Rh family C glycoprotein): enables, IEA; ISS

GO term: carbon dioxide transmembrane transporter activity
Enables the transfer of carbon dioxide (CO2) from one side of a membrane to the other.
Identifier: GO:0035379
Parent terms: is a transmembrane transporter activity
